# GCCAGCA

Organism: Gallus gallus
Source: miEAA, miRBase Seed family mature

microRNAs (1):
gga-miR-6650-5p
